GO term: G protein-coupled ATP receptor activity
Species: Rattus norvegicus
Database: Gene Ontology annotations
Description: Combining with ATP and transmitting the signal across the membrane by activating an associated G-protein; promotes the exchange of GDP for GTP on the alpha subunit of a heterotrimeric G-protein complex.
Identifier: GO:0045031
Parent terms: is a G protein-coupled purinergic nucleotide receptor activity
Aspect: molecular function
Evidence codes: IBA biological aspect of ancestor; IDA direct assay

Genes annotated directly (1):
- P2ry1 (purinergic receptor P2Y1): enables, IDA PMID:20847060; IBA
